microRNA set: epinephrine metabolic process (GO:0042414)
Species: Homo sapiens
Database: miEAA, GO Annotations indirect mature

microRNAs (30):
- hsa-miR-5580-3p
- hsa-miR-297
- hsa-miR-5583-3p
- hsa-miR-6867-5p
- hsa-miR-3065-5p
- hsa-miR-4501
- hsa-miR-9-5p
- hsa-miR-1277-5p
- hsa-miR-148b-3p
- hsa-miR-7-1-3p
- hsa-miR-122-5p
- hsa-miR-567
- hsa-miR-4517
- hsa-miR-5011-5p
- hsa-miR-3529-3p
- hsa-miR-1257
- hsa-miR-320a-3p
- hsa-miR-511-3p
- hsa-miR-92a-3p
- hsa-miR-223-5p
- hsa-miR-495-3p
- hsa-miR-190a-3p
- hsa-miR-5579-5p
- hsa-miR-335-5p
- hsa-miR-32-5p
- hsa-miR-92b-3p
- hsa-miR-5688
- hsa-miR-7-2-3p
- hsa-miR-3924
- hsa-miR-493-5p
